Organism: Mus musculus
Source: Alliance of Genome Resources curated wild-type expression (part 4 of 6)
Aspect: anatomical structure

Genes expressed here, continued:
- Mlycd: (TS22, RNA in situ) PMID:14681479
- Mmd: (TS23, RNA in situ) PMID:21267068
- Mmgt1: (TS23, RNA in situ) PMID:21267068
- Mmp15 (matrix metallopeptidase 15): (TS22, RNA in situ) PMID:14681479
- Mmp17: (TS22, knock-in reporter) PMID:28926609; (TS20, knock-in reporter) PMID:28926609
- Moap1: (TS23, RNA in situ) PMID:21267068
- Mocos: (TS23, RNA in situ) PMID:21267068
- Morc3: (TS22, RNA in situ) PMID:12466854
- Morn4: (TS23, RNA in situ) PMID:21267068
- Mov10: (TS23, RNA in situ) PMID:21267068
- Mpc1: (TS23, RNA in situ) PMID:21267068
- Mpdz: (TS23, RNA in situ) PMID:21267068
- Mpp3: (TS23, RNA in situ) PMID:21267068
- Mpzl2: (TS20, RNA in situ) PMID:28363736
- Mrap: (TS23, RNA in situ) PMID:21267068
- Mrpl24: (TS23, RNA in situ) PMID:21267068
- Mrpl28: (TS23, RNA in situ) PMID:21267068
- Mrpl44: (TS21, RNA in situ) PMID:16033648; (TS27, RNA in situ) PMID:16033648
- Mrps18c: (TS23, RNA in situ) PMID:21267068
- Mrps27: (TS23, RNA in situ) PMID:21267068
- Mrtfb: (TS23, RNA in situ) PMID:12397177
- Msi1: (TS27, RNA in situ) PMID:16033648; (TS21, RNA in situ) PMID:16033648
- Msi2: (TS27, RNA in situ) PMID:16033648; (TS21, RNA in situ) PMID:16033648
- Mslnl: (TS23, RNA in situ) PMID:21267068
- Msmo1: (TS23, RNA in situ) PMID:21267068; (TS22, RNA in situ) PMID:14681479
- Msto1: (TS22, RNA in situ) PMID:14681479
- Msx1: (TS18, RNA in situ) PMID:11091089; (TS27, RNA in situ) PMID:27243442; 6 more
- mt-Atp6: (TS22, RNA in situ) PMID:14681479; (TS23, RNA in situ) PMID:21213027
- mt-Co3: (TS22, RNA in situ) PMID:14681479
- Mt1: (TS23, RNA in situ) PMID:21267068
- Mtap: (TS22, RNA in situ) PMID:14681479
- Mtcl1: (TS23, RNA in situ) PMID:21267068
- Mtcl3: (TS22, RNA in situ) PMID:14681479
- Mtdh: (TS24, immunohistochemistry) PMID:20736086; (TS20, immunohistochemistry) PMID:20736086; 2 more
- Mterf4: (TS21, RNA in situ) PMID:22214595
- Mtf2: (TS22, RNA in situ) PMID:14681479
- Mthfd1: (TS22, RNA in situ) PMID:14681479
- Mthfd1l: (TS22, RNA in situ) PMID:14681479
- Mthfd2: (TS22, RNA in situ) PMID:14681479
- Mthfr: (TS22, RNA in situ) PMID:14681479
- Mthfs: (TS22, RNA in situ) PMID:14681479
- Mthfsl: (TS22, RNA in situ) PMID:14681479
- Mtmr1: (TS22, RNA in situ) PMID:14681479
- Mtmr10: (TS23, RNA in situ) PMID:21267068
- Mtmr6: (TS22, RNA in situ) PMID:14681479
- Mtmr7: (TS22, RNA in situ) PMID:14681479; (TS23, RNA in situ) PMID:21267068
- Mtpn: (TS22, RNA in situ) PMID:14681479
- Mtus1: (TS20, immunohistochemistry) PMID:24288149
- Muc1: (TS23, RNA in situ) PMID:21267068
- Muc16: (TS24, RNA in situ) PMID:18637025; (TS28, immunohistochemistry) PMID:18637025
- Muc5ac: (TS28, immunohistochemistry) PMID:21681751
- Mup5 (major urinary protein 5): (TS23, RNA in situ) PMID:21267068
- Mvk: (TS22, RNA in situ) PMID:14681479
- Mxd1: (TS22, RNA in situ) PMID:14681479
- Myb: (TS24, RNA in situ) PMID:8570177; (TS23, RNA in situ) PMID:21267068; 2 more
- Mybbp1a: (TS22, RNA in situ) PMID:14681479; (TS23, RNA in situ) PMID:21267068
- Mybl1: (TS22, RNA in situ) PMID:14681479; (TS22, RNA in situ) PMID:8570177; 3 more
- Mycl: (TS23, RNA in situ) PMID:21267068
- Myef2: (TS27, RNA in situ) PMID:16033648; (TS21, RNA in situ) PMID:16033648
- Myf6: (TS23, RNA in situ) PMID:21267068
- Myh14: (TS23, RNA in situ) PMID:21267068
- Myh9: (TS23, RNA in situ) PMID:21267068
- Mylip: (TS22, RNA in situ) PMID:14681479
- Myo1b: (TS23, RNA in situ) PMID:21267068
- Myo1d: (TS23, RNA in situ) PMID:21267068
- Myo5c: (TS23, RNA in situ) PMID:21267068
- Myo7a: (TS22, RNA in situ) PMID:9278160; (TS21, immunohistochemistry) PMID:9278160; 17 more
- Myt1: (TS20, RNA in situ) PMID:24214099; (TS23, RNA in situ) PMID:21267068; 1 more
- Myt1l: (TS21, RNA in situ) PMID:24214099; (TS20, RNA in situ) PMID:24214099; 1 more
- Naa50: (TS22, RNA in situ) PMID:14681479
- Naaladl2: (TS23, RNA in situ) PMID:21267068
- Nacad: (TS23, RNA in situ) PMID:21267068
- Nars1: (TS22, RNA in situ) PMID:14681479
- Nav1: (TS20, RNA in situ) PMID:15797708; (TS23, RNA in situ) PMID:21267068
- Ncam1: (TS17, immunohistochemistry) PMID:17880938; (TS17, immunohistochemistry) PMID:26712358; 30 more
- Ncam2: (TS23, RNA in situ) PMID:15456728; (TS24, RNA in situ) PMID:17715346; 5 more
- Ncan: (TS27, immunohistochemistry) PMID:10861539; (TS28, immunohistochemistry) PMID:10861539; 3 more
- Ncapg: (TS23, RNA in situ) PMID:21267068
- Ncapg2: (TS23, RNA in situ) PMID:14729962; (TS23, RNA in situ) PMID:21267068
- Nckap1: (TS23, RNA in situ) PMID:21267068
- Ncoa1: (TS21, RNA in situ) PMID:9708794; (TS23, RNA in situ) PMID:21267068
- Ncoa2: (TS21, immunohistochemistry) PMID:11675124
- Ncoa3: (TS27, RNA in situ) PMID:16033648; (TS21, RNA in situ) PMID:16033648
- Ncoa6: (TS22, RNA in situ) PMID:14681479; (TS27, RNA in situ) PMID:10681503; 2 more
- Ndel1: (TS23, RNA in situ) PMID:21267068; (TS22, RNA in situ) PMID:14681479
- Ndfip2: (TS23, RNA in situ) PMID:21267068
- Ndn: (TS20, RNA in situ) PMID:14643685; (TS22, RNA in situ) PMID:14681479
- Ndp (Norrie disease (pseudoglioma) (human)): (TS28, RNA in situ) PMID:8789439
- Ndrg1: (TS23, RNA in situ) PMID:21267068
- Ndrg2: (TS22, RNA in situ) PMID:14681479
- Ndufa10: (TS22, RNA in situ) PMID:14681479
- Ndufab1: (TS22, RNA in situ) PMID:14681479
- Ndufaf3: (TS23, RNA in situ) PMID:21267068
- Ndufb3 (NADH:ubiquinone oxidoreductase subunit B3): (TS22, RNA in situ) PMID:14681479
- Ndufs1 (NADH:ubiquinone oxidoreductase core subunit S1): (TS22, RNA in situ) PMID:14681479
- Ndufs2: (TS22, RNA in situ) PMID:14681479
- Ndufs4: (TS22, RNA in situ) PMID:14681479
- Ndufv3: (TS22, RNA in situ) PMID:12466854
- Nectin1: (TS23, RNA in situ) PMID:10932188
- Nectin3: (TS23, RNA in situ) PMID:21267068
- Nectin4: (TS23, RNA in situ) PMID:21267068
- Nedd4l: (TS23, RNA in situ) PMID:21267068
- Nedd8: (TS24, RNA in situ) PMID:15183309; (TS21, RNA in situ) PMID:15183309
- Nedd9: (TS23, RNA in situ) PMID:21267068
- Negr1 (neuronal growth regulator 1): (TS22, RNA in situ) PMID:14681479; (TS27, RNA in situ) PMID:34599206
- Nek6 (NIMA (never in mitosis gene a)-related expressed kinase 6): (TS22, RNA in situ) PMID:14681479
- Nek7: (TS23, RNA in situ) PMID:21267068; (TS22, RNA in situ) PMID:14681479
- Nell2: (TS23, RNA in situ) PMID:21267068
- Neo1: (TS22, RNA in situ) PMID:14681479; (TS24, immunohistochemistry) PMID:23457482; 3 more
- Nes: (TS20, RNA in situ) PMID:11071759; (TS20, immunohistochemistry) PMID:11071759; 1 more
- Neurl1a: (TS26, RNA in situ) PMID:11997106
- Neurod1: (TS20, RNA in situ) PMID:21302255; (TS20, RNA in situ) PMID:11934853; 12 more
- Neurod6: (TS22, RNA in situ) PMID:32857879; (TS23, RNA in situ) PMID:21267068
- Neurog1: (TS20, RNA in situ) PMID:28288836; (TS20, RNA in situ) PMID:11934853; 17 more
- Neurog2: (TS22, RNA in situ) PMID:9000438
- Nfe2l2: (TS22, RNA in situ) PMID:14681479; (TS23, RNA in situ) PMID:8943040
- Nfia: (TS22, RNA in situ) PMID:14681479
- Nfix (nuclear factor I/X): (TS22, RNA in situ) PMID:14681479
- Nfkb1 (nuclear factor of kappa light polypeptide gene enhancer in B cells 1, p105): (TS22, RNA in situ) PMID:14681479
- Nfrkb: (TS23, RNA in situ) PMID:21267068; (TS22, RNA in situ) PMID:14681479
- Nfs1: (TS22, RNA in situ) PMID:14681479; (TS23, RNA in situ) PMID:21267068
- Ngf (nerve growth factor): (TS19, immunohistochemistry) PMID:8907554; (TS17, immunohistochemistry) PMID:8907554
- Ngfr: (TS26, immunohistochemistry) PMID:18417704; (TS22, immunohistochemistry) PMID:20881139
- Nherf1: (TS23, RNA in situ) PMID:21267068
- Nhlh1 (nescient helix loop helix 1): (TS20, RNA in situ) PMID:14578122; (TS20, northern) PMID:14578122; 6 more
- Nhlh2: (TS20, northern) PMID:14578122; (TS20, RNA in situ) PMID:14578122; 4 more
- Nhs: (TS20, knock-in reporter) PMID:14564667; (TS19, knock-in reporter) PMID:14564667; 2 more
- Nin: (TS23, RNA in situ) PMID:21267068
- Nip7: (TS23, RNA in situ) PMID:21267068
- Nipal3: (TS23, RNA in situ) PMID:21267068
- Nipbl (NIPBL cohesin loading factor): (TS22, RNA in situ) PMID:14681479
- Nkd2: (TS23, RNA in situ) PMID:21267068
- Nkiras2: (TS23, RNA in situ) PMID:21267068
- Nkx2-1: (TS22, RNA in situ) PMID:14681479
- Nkx2-4: (TS22, RNA in situ) PMID:14681479
- Nkx3-1: (TS27, RNA in situ) PMID:10415359
- Nme1: (TS26, RNA in situ) PMID:10452942; (TS20, knock-in reporter) PMID:12848338
- Nme3: (TS22, RNA in situ) PMID:14681479
- Nme7: (TS23, RNA in situ) PMID:21267068; (TS22, RNA in situ) PMID:14681479
- Nnat: (TS23, RNA in situ) PMID:21267068
- Noc3l: (TS23, RNA in situ) PMID:21267068
- Nod1: (TS23, RNA in situ) PMID:10329646
- Nol4: (TS23, RNA in situ) PMID:21267068
- Nol4l: (TS23, RNA in situ) PMID:21267068
- Nol8: (TS21, RNA in situ) PMID:16033648; (TS27, RNA in situ) PMID:16033648
- Nono: (TS21, RNA in situ) PMID:16033648
- Nop14: (TS23, RNA in situ) PMID:21267068
- Nop2: (TS23, RNA in situ) PMID:21267068
- Nos1: (TS22, RNA in situ) PMID:14681479
- Nos2: (TS22, immunohistochemistry) PMID:9237484; (TS24, immunohistochemistry) PMID:9237484; 2 more
- Notch1 (notch 1): (TS23, RNA in situ) PMID:21267068; (TS21, RNA in situ) PMID:21302255; 7 more
- Notch2: (TS27, RNA in situ) PMID:7918097; (TS21, RNA in situ) PMID:15882997; 5 more
- Notch3 (notch 3): (TS21, RNA in situ) PMID:15882997; (TS23, RNA in situ) PMID:7918097; 3 more
- Nova2: (TS21, RNA in situ) PMID:16033648
- Npnt: (TS23, RNA in situ) PMID:21267068
- Npr2 (natriuretic peptide receptor 2): (TS22, RNA in situ) PMID:14681479
- Nqo1: (TS28, RNA in situ) PMID:27243442; (TS28, RNA in situ) PMID:17715346; 4 more
- Nr1d2: (TS22, RNA in situ) PMID:14681479
- Nr2c1: (TS24, immunohistochemistry) PMID:26712358; (TS25, immunohistochemistry) PMID:26712358; 3 more
- Nr2c2: (TS24, RNA in situ) PMID:9006963; (TS24, RNA in situ) PMID:9694834
- Nr2e1: (TS23, RNA in situ) PMID:21267068; (TS22, RNA in situ) PMID:17953485; 1 more
- Nr2f1: (TS22, RNA in situ) PMID:7947324
- Nr2f2: (TS22, RNA in situ) PMID:7947324
- Nr2f6: (TS22, RNA in situ) PMID:14681479
- Nrcam: (TS22, RNA in situ) PMID:14681479
- Nrg1: (TS23, RNA in situ) PMID:9342050; (TS23, RNA in situ) PMID:21267068; 2 more
- Nrip1: (TS23, RNA in situ) PMID:21267068; (TS22, RNA in situ) PMID:14681479
- Nrip3: (TS23, RNA in situ) PMID:21267068
- Nrp1: (TS20, RNA in situ) PMID:8748368; (TS24, RNA in situ) PMID:32857879
- Nrp2: (TS23, RNA in situ) PMID:9331348
- Nrtn: (TS22, RNA in situ) PMID:14681479
- Nrxn1: (TS23, RNA in situ) PMID:7722633; (TS23, RNA in situ) PMID:21267068
- Nsg1: (TS23, RNA in situ) PMID:21267068
- Nsg2: (TS23, RNA in situ) PMID:21267068
- Nsmf: (TS23, RNA in situ) PMID:21267068; (TS22, RNA in situ) PMID:15018815
- Nsun2: (TS17, RNA in situ) PMID:23816522
- Nsun3: (TS17, RNA in situ) PMID:23816522
- Nsun4: (TS17, RNA in situ) PMID:23816522
- Nsun5: (TS17, RNA in situ) PMID:23816522
- Nsun6: (TS17, RNA in situ) PMID:23816522
- Nsun7 (NOL1/NOP2/Sun domain family, member 7): (TS23, RNA in situ) PMID:21267068; (TS17, RNA in situ) PMID:23816522
- Ntan1: (TS22, RNA in situ) PMID:14681479
- Ntf3: (TS22, RNA in situ) PMID:14681479; (TS23, RNA in situ) PMID:21267068; 7 more
- Ntm: (TS27, RNA in situ) PMID:34599206
- Ntn1: (TS23, RNA in situ) PMID:21267068
- Nuak1: (TS23, RNA in situ) PMID:21267068
- Nuak2: (TS23, RNA in situ) PMID:21267068
- Nucleolin: (TS21, RNA in situ) PMID:16033648; (TS27, RNA in situ) PMID:16033648
- Nudc: (TS22, RNA in situ) PMID:14681479
- Nudt2: (TS22, RNA in situ) PMID:14681479
- Nudt21: (TS27, RNA in situ) PMID:16033648; (TS21, RNA in situ) PMID:16033648; 1 more
- Nuf2: (TS22, RNA in situ) PMID:14681479
- Numbl: (TS20, RNA in situ) PMID:9169836
- Nup210: (TS21, RNA in situ) PMID:10469352
- Nup43: (TS23, RNA in situ) PMID:21267068
- Nup88: (TS27, RNA in situ) PMID:16033648; (TS21, RNA in situ) PMID:16033648
- Nup98: (TS21, RNA in situ) PMID:16033648
- Nxf1: (TS27, RNA in situ) PMID:16033648; (TS21, RNA in situ) PMID:16033648
- Nxf2: (TS27, RNA in situ) PMID:16033648; (TS21, RNA in situ) PMID:16033648
- Nxf7: (TS21, RNA in situ) PMID:16033648
- Nxnl1: (TS28, RNA in situ) PMID:15226823
- Nxt1: (TS21, RNA in situ) PMID:16033648; (TS27, RNA in situ) PMID:16033648
- Ocln: (TS22, RNA in situ) PMID:14681479; (TS23, immunohistochemistry) PMID:17666436
- Odad1: (TS23, RNA in situ) PMID:21267068
- Odc1: (TS22, RNA in situ) PMID:14681479
- Odr4: (TS23, RNA in situ) PMID:21267068
- Ofcc1: (TS22, RNA in situ) PMID:19766735
- Ofd1: (TS24, RNA in situ) PMID:11179005; (TS22, RNA in situ) PMID:11179005
- Ogdh: (TS22, RNA in situ) PMID:14681479; (TS22, RNA in situ) PMID:17626619
- Ogt: (TS22, RNA in situ) PMID:14681479
- Olfm1: (TS23, RNA in situ) PMID:21267068
- Olig1: (TS23, RNA in situ) PMID:21267068
- Oma1: (TS23, RNA in situ) PMID:21267068
- Omp: (TS22, knock-in reporter) PMID:16307607; (TS21, RNA in situ) PMID:17880938; 44 more
- Ooep: (TS22, RNA in situ) PMID:14681479
- Opcml: (TS27, RNA in situ) PMID:34599206
- Oprd1: (TS20, RNA in situ) PMID:9502813; (TS23, RNA in situ) PMID:9502813
- Oprk1: (TS23, RNA in situ) PMID:9502813
- Or10a4: (TS26, RNA in situ) PMID:22981605; (TS20, knock-in reporter) PMID:10559395; 12 more
- Or10ab4: (TS23, RNA in situ) PMID:21267068
- Or10ad1b: (TS28, RT-PCR) PMID:20668191; (TS21, RT-PCR) PMID:20668191; 2 more
- Or10ad1c: (TS23, RNA in situ) PMID:21267068
- Or10al5: (TS26, RNA in situ) PMID:18854508
- Or10am5: (TS23, RNA in situ) PMID:21267068
- Or10d3: (TS23, RNA in situ) PMID:21267068
- Or10j3b: (TS23, RNA in situ) PMID:21267068
- Or10j5: (TS21, RT-PCR) PMID:20668191; (TS24, RNA in situ) PMID:17350283; 9 more
- Or10n1: (TS23, RNA in situ) PMID:21267068
- Or10s1: (TS23, RNA in situ) PMID:21267068
- Or10u3: (TS25, RT-PCR) PMID:20668191; (TS28, RT-PCR) PMID:20668191; 2 more
- Or10v1: (TS23, RNA in situ) PMID:21267068
- Or10w1: (TS23, RNA in situ) PMID:21267068
- Or11a4: (TS23, RNA in situ) PMID:21267068
- Or11h4b: (TS28, RNA in situ) PMID:27243442
- Or11h6: (TS23, RNA in situ) PMID:21267068
- Or11j4: (TS23, RNA in situ) PMID:21267068
- Or11m3: (TS23, RNA in situ) PMID:21267068
- Or11q2: (TS23, RNA in situ) PMID:21267068
- Or12e1: (TS23, RNA in situ) PMID:21267068
- Or12j5: (TS23, RNA in situ) PMID:21267068
- Or13a1: (TS23, RNA in situ) PMID:21267068
- Or13ae2: (TS23, RNA in situ) PMID:21267068
- Or13c25: (TS26, RNA in situ) PMID:18854508
- Or13c3: (TS26, RNA in situ) PMID:18854508
- Or13c7: (TS20, knock-in reporter) PMID:11860457; (TS19, RNA in situ) PMID:11860457
- Or13c7b: (TS26, RNA in situ) PMID:18854508
- Or13c7c: (TS28, RNA in situ) PMID:27243442; (TS20, knock-in reporter) PMID:11860457
- Or13d1: (TS26, RNA in situ) PMID:18854508
- Or13e8: (TS23, RNA in situ) PMID:21267068
- Or13j1: (TS23, RNA in situ) PMID:21267068
- Or13p5: (TS23, RNA in situ) PMID:21267068
- Or14j1: (TS23, RNA in situ) PMID:21267068
- Or1ab2: (TS25, RT-PCR) PMID:20668191; (TS27, RT-PCR) PMID:20668191; 2 more
- Or1i2: (TS23, RNA in situ) PMID:21267068
- Or1m1: (TS23, RNA in situ) PMID:21267068
- Or1s2: (TS23, RNA in situ) PMID:21267068
- Or2aa1: (TS23, RNA in situ) PMID:21267068
- Or2ag1: (TS23, RNA in situ) PMID:21267068
- Or2ag15: (TS24, RNA in situ) PMID:17350283
- Or2b11: (TS23, RNA in situ) PMID:21267068
- Or2b28: (TS23, RNA in situ) PMID:21267068
- Or2b4: (TS27, RT-PCR) PMID:20668191; (TS23, RNA in situ) PMID:21267068; 10 more
- Or2b6: (TS28, RNA in situ) PMID:17715346
- Or2bd2: (TS23, RNA in situ) PMID:21267068
- Or2c1: (TS21, RNA in situ) PMID:17350283; (TS28, immunohistochemistry) PMID:15342743; 2 more
- Or2g1: (TS23, RNA in situ) PMID:21267068
- Or2t26: (TS28, RT-PCR) PMID:20668191; (TS21, RT-PCR) PMID:20668191; 3 more
- Or2t45: (TS23, RNA in situ) PMID:21267068
- Or2t6: (TS23, RNA in situ) PMID:21267068
- Or2w6: (TS23, RNA in situ) PMID:21267068
- Or2y16: (TS23, RNA in situ) PMID:21267068
- Or2y1b: (TS23, RNA in situ) PMID:15456728; (TS22, RNA in situ) PMID:15456728; 1 more
- Or2y3: (TS23, RNA in situ) PMID:21267068
- Or2y7: (TS23, RNA in situ) PMID:21267068
- Or3a10: (TS27, RNA in situ) PMID:17715346
- Or3a4: (TS27, RT-PCR) PMID:20668191; (TS28, RT-PCR) PMID:20668191; 2 more
- Or4b12: (TS23, RNA in situ) PMID:21267068
- Or4b13: (TS23, RNA in situ) PMID:15456728; (TS22, RNA in situ) PMID:15456728
- Or4c1: (TS23, RNA in situ) PMID:21267068
- Or4c123: (TS23, RNA in situ) PMID:21267068
- Or4c3d: (TS21, RT-PCR) PMID:20668191; (TS28, RT-PCR) PMID:20668191; 5 more
- Or4c52: (TS23, RNA in situ) PMID:21267068
- Or4e1: (TS26, RNA in situ) PMID:18854508
- Or4e2: (TS28, RNA in situ) PMID:27243442; (TS23, RNA in situ) PMID:21267068
- Or4e5: (TS25, RT-PCR) PMID:20668191; (TS27, RT-PCR) PMID:20668191; 3 more
- Or4f6: (TS27, RT-PCR) PMID:20668191; (TS28, RT-PCR) PMID:20668191
- Or4g7: (TS23, RNA in situ) PMID:21267068
- Or4k35: (TS28, RT-PCR) PMID:20668191; (TS21, RT-PCR) PMID:20668191; 2 more
- Or4m1: (TS23, RNA in situ) PMID:21267068
- Or4p18: (TS23, RNA in situ) PMID:21267068
- Or4p7: (TS23, RNA in situ) PMID:21267068
- Or51a10: (TS26, RNA in situ) PMID:18854508
- Or51a39: (TS24, RNA in situ) PMID:17350283
- Or51ab3: (TS23, RNA in situ) PMID:21267068
- Or51ag1: (TS23, RNA in situ) PMID:21267068
- Or51ah3: (TS23, RNA in situ) PMID:21267068
- Or51ai2: (TS24, RNA in situ) PMID:17350283
- Or51b6: (TS23, RNA in situ) PMID:21267068
- Or51d1: (TS23, RNA in situ) PMID:21267068
- Or51e2: (TS28, RNA in situ) PMID:27243442; (TS28, knock-in reporter) PMID:17728008; 2 more
- Or51f1: (TS23, RNA in situ) PMID:21267068
- Or51f2: (TS23, RNA in situ) PMID:21267068
- Or51g1: (TS24, RNA in situ) PMID:17350283; (TS23, RNA in situ) PMID:21267068
- Or51i1: (TS23, RNA in situ) PMID:21267068
- Or51i2: (TS23, RNA in situ) PMID:21267068
- Or51s1: (TS24, RNA in situ) PMID:17350283; (TS23, RNA in situ) PMID:21267068
- Or51v8: (TS23, RNA in situ) PMID:21267068
- Or52a5b: (TS23, RNA in situ) PMID:21267068; (TS24, RNA in situ) PMID:17350283
- Or52ae9: (TS23, RNA in situ) PMID:21267068
- Or52b1: (TS24, RNA in situ) PMID:17350283
- Or52b2: (TS24, RNA in situ) PMID:17350283; (TS23, RNA in situ) PMID:21267068
- Or52d3: (TS23, RNA in situ) PMID:21267068
- Or52e15: (TS24, RNA in situ) PMID:17350283; (TS23, RNA in situ) PMID:21267068
- Or52e2: (TS23, RNA in situ) PMID:21267068
- Or52h7: (TS24, RNA in situ) PMID:17350283
- Or52i2: (TS28, RNA in situ) PMID:17350283; (TS24, RNA in situ) PMID:17350283
- Or52k2: (TS24, RNA in situ) PMID:17350283
- Or52l1: (TS23, RNA in situ) PMID:21267068
- Or52n3: (TS23, RNA in situ) PMID:21267068; (TS24, RNA in situ) PMID:17350283
- Or52r1: (TS23, RNA in situ) PMID:21267068
- Or52x1: (TS24, RNA in situ) PMID:17350283; (TS28, RNA in situ) PMID:17350283
- Or52z1: (TS23, RNA in situ) PMID:21267068
- Or55b10: (TS24, RNA in situ) PMID:17350283
- Or55b4: (TS26, RNA in situ) PMID:18854508
- Or56a3b: (TS23, RNA in situ) PMID:21267068
- Or56a5: (TS24, RNA in situ) PMID:17350283
- Or5a1: (TS23, RNA in situ) PMID:21267068
- Or5a3: (TS23, RNA in situ) PMID:21267068
- Or5al7: (TS23, RNA in situ) PMID:21267068
- Or5an6: (TS26, RNA in situ) PMID:18854508
- Or5ar1: (TS21, RT-PCR) PMID:20668191; (TS28, RT-PCR) PMID:20668191; 2 more
- Or5be3: (TS23, RNA in situ) PMID:21267068
- Or5bh3: (TS23, RNA in situ) PMID:21267068
- Or5bw2: (TS23, RNA in situ) PMID:21267068
- Or5c1: (TS23, RNA in situ) PMID:21267068
- Or5d18: (TS26, RNA in situ) PMID:22981605
- Or5d44: (TS25, RT-PCR) PMID:20668191; (TS21, RT-PCR) PMID:20668191; 2 more
- Or5j1: (TS23, RNA in situ) PMID:21267068
- Or5j3: (TS23, RNA in situ) PMID:21267068
- Or5o1: (TS23, RNA in situ) PMID:21267068
- Or5p55: (TS24, RNA in situ) PMID:17350283
- Or6a2: (TS27, RNA in situ) PMID:20668191; (TS27, RT-PCR) PMID:20668191; 7 more
- Or6ae1: (TS23, RNA in situ) PMID:21267068
- Or6b1: (TS25, RT-PCR) PMID:20668191; (TS27, RT-PCR) PMID:20668191; 2 more
- Or6b9: (TS21, RNA in situ) PMID:20668191; (TS28, RNA in situ) PMID:17715346; 10 more
- Or6c66b: (TS21, RT-PCR) PMID:20668191; (TS28, RT-PCR) PMID:20668191; 2 more
- Or6c75: (TS28, RT-PCR) PMID:20668191; (TS25, RT-PCR) PMID:20668191; 2 more
- Or6d14: (TS23, RNA in situ) PMID:21267068
- Or6f1: (TS26, RNA in situ) PMID:18854508
- Or6n1: (TS23, RNA in situ) PMID:21267068
- Or6z1: (TS24, RNA in situ) PMID:17350283
- Or7a40: (TS28, RT-PCR) PMID:20668191; (TS27, RNA in situ) PMID:20668191; 7 more
- Or7d10: (TS23, RNA in situ) PMID:21267068
- Or7d11: (TS23, RNA in situ) PMID:21267068
- Or7d9: (TS25, RT-PCR) PMID:20668191; (TS21, RT-PCR) PMID:20668191; 2 more
- Or7g35: (TS25, RT-PCR) PMID:20668191; (TS21, RT-PCR) PMID:20668191; 2 more
- Or8a1: (TS24, RNA in situ) PMID:17350283; (TS28, RNA in situ) PMID:27243442; 1 more
- Or8a1b: (TS24, knock-in reporter) PMID:20723208; (TS28, knock-in reporter) PMID:15728829; 2 more
- Or8b4: (TS21, RT-PCR) PMID:20668191; (TS28, RT-PCR) PMID:20668191; 2 more
- Or8b56: (TS23, RNA in situ) PMID:21267068
- Or8b8: (TS23, RNA in situ) PMID:15456728; (TS22, RNA in situ) PMID:15456728; 1 more
- Or8c8: (TS23, RNA in situ) PMID:21267068
- Or8d4: (TS23, RNA in situ) PMID:21267068
- Or8i2: (TS23, RNA in situ) PMID:21267068
- Or8s10: (TS23, RNA in situ) PMID:21267068
- Or8s5: (TS23, RNA in situ) PMID:21267068
- Or8u3: (TS23, RNA in situ) PMID:21267068
- Or9m2: (TS23, RNA in situ) PMID:21267068
- Or9s14: (TS23, RNA in situ) PMID:21267068
- Orai2: (TS23, RNA in situ) PMID:21267068
- Orc5: (TS23, RNA in situ) PMID:21267068
- Os9: (TS22, RNA in situ) PMID:14681479
- Osbpl3 (oxysterol binding protein-like 3): (TS23, RNA in situ) PMID:21267068
- Osbpl8: (TS23, RNA in situ) PMID:21267068
- Oscp1: (TS23, RNA in situ) PMID:21267068
- Otp: (TS22, RNA in situ) PMID:14681479
- Otud3: (TS23, RNA in situ) PMID:21267068
- Otx1: (TS22, RNA in situ) PMID:17953485; (TS22, RNA in situ) PMID:14681479; 3 more
- Otx2 (orthodenticle homeobox 2): (TS18, immunohistochemistry) PMID:8887325; (TS24, knock-in reporter) PMID:17980036; 13 more
- Ovol1: (TS23, RNA in situ) PMID:21267068
- P2rx5: (TS21, immunohistochemistry) PMID:23271560; (TS19, immunohistochemistry) PMID:23271560; 1 more
- P3h2: (TS20, RNA in situ) PMID:18798549
- P3h3: (TS20, RNA in situ) PMID:18798549
- Pabir2: (TS22, RNA in situ) PMID:34321999
- Pabpc1: (TS27, RNA in situ) PMID:16033648; (TS21, RNA in situ) PMID:16033648
- Pabpc4: (TS27, RNA in situ) PMID:16033648; (TS21, RNA in situ) PMID:16033648
- Pabpc5: (TS27, RNA in situ) PMID:16033648; (TS21, RNA in situ) PMID:16033648
- Pabpc6: (TS23, RNA in situ) PMID:21267068; (TS21, RNA in situ) PMID:16033648
- Pabpn1: (TS21, RNA in situ) PMID:16033648; (TS27, RNA in situ) PMID:16033648
- Pacs2: (TS23, RNA in situ) PMID:21267068
- Pacsin1: (TS23, RNA in situ) PMID:21267068
- Pafah1b1: (TS22, RNA in situ) PMID:14681479
- Pafah1b2: (TS22, RNA in situ) PMID:14681479
- Paics: (TS22, RNA in situ) PMID:14681479
- Pak1 (p21 (RAC1) activated kinase 1): (TS22, RNA in situ) PMID:14681479
- Pak4: (TS22, RNA in situ) PMID:14681479
- Palm: (TS23, RNA in situ) PMID:21267068
- Pank1 (pantothenate kinase 1): (TS22, RNA in situ) PMID:14681479
- Panx1 (pannexin 1): (TS23, RNA in situ) PMID:21267068
- Papola: (TS22, RNA in situ) PMID:14681479
- Papss1: (TS22, RNA in situ) PMID:14681479
- Papss2 (3'-phosphoadenosine 5'-phosphosulfate synthase 2): (TS22, RNA in situ) PMID:14681479
- Pard3b (par-3 family cell polarity regulator beta): (TS23, RNA in situ) PMID:21267068
- Parm1: (TS23, RNA in situ) PMID:21267068
- Parp6: (TS23, RNA in situ) PMID:21267068
- Parp8: (TS23, RNA in situ) PMID:21267068
- Parva: (TS22, RNA in situ) PMID:14681479
- Patz1: (TS20, RNA in situ) PMID:22886576; (TS23, RNA in situ) PMID:21267068; 1 more
- Pawr: (TS23, RNA in situ) PMID:21267068
- Pax1: (TS23, RNA in situ) PMID:21267068
- Pax3: (TS21, RNA in situ) PMID:2022185; (TS17, RNA in situ) PMID:41253813
- Pax6: (TS19, RNA in situ) PMID:1687460; (TS20, immunohistochemistry) PMID:23829703; 13 more
- Pax7: (TS17, immunohistochemistry) PMID:26712358; (TS21, RNA in situ) PMID:1982921; 4 more
- Paxbp1 (PAX3 and PAX7 binding protein 1): (TS22, RNA in situ) PMID:12466854; (TS22, RNA in situ) PMID:14681479
- Pbk: (TS23, RNA in situ) PMID:21267068; (TS22, RNA in situ) PMID:14681479
- Pbx2: (TS28, RNA in situ) PMID:27243442
- Pbx3: (TS24, RNA in situ) PMID:16434237; (TS28, RNA in situ) PMID:27243442
- Pcbp2: (TS27, RNA in situ) PMID:16033648; (TS21, RNA in situ) PMID:16033648
- Pcbp3: (TS21, RNA in situ) PMID:16033648; (TS22, RNA in situ) PMID:14681479; 1 more
- Pcbp4: (TS21, RNA in situ) PMID:16033648
- Pcca: (TS22, RNA in situ) PMID:14681479
- Pcdh11x: (TS23, RNA in situ) PMID:21267068
- Pcdh15: (TS24, RNA in situ) PMID:11429292
- Pcdh17: (TS22, RNA in situ) PMID:14681479
- Pcdh7: (TS23, RNA in situ) PMID:21267068
- Pcdh9: (TS22, RNA in situ) PMID:14681479
- Pcdha: (TS22, RNA in situ) PMID:14681479
- Pcdha7: (TS23, RNA in situ) PMID:21267068
- Pcdhg: (TS22, RNA in situ) PMID:14681479
- Pck2: (TS22, RNA in situ) PMID:14681479
- Pclo: (TS23, RNA in situ) PMID:21267068
- Pcna: (TS24, immunohistochemistry) PMID:17383628; (TS28, immunohistochemistry) PMID:16288735; 4 more
- Pcnt: (TS22, RNA in situ) PMID:12466854
- Pcolce2: (TS23, RNA in situ) PMID:21267068
- Pcp4: (TS23, RNA in situ) PMID:21267068
- Pcp4l1 (Purkinje cell protein 4-like 1): (TS24, RNA in situ) PMID:15053978; (TS22, RNA in situ) PMID:15053978; 1 more
- Pcsk1: (TS22, RNA in situ) PMID:14681479
- Pcx: (TS22, RNA in situ) PMID:14681479
- Pcyt1b: (TS23, RNA in situ) PMID:21267068; (TS22, RNA in situ) PMID:14681479
- Pcyt2 (phosphate cytidylyltransferase 2, ethanolamine): (TS22, RNA in situ) PMID:14681479
- Pdcd11: (TS21, RNA in situ) PMID:16033648
- Pdcd1lg2: (TS22, immunohistochemistry) PMID:23090063; (TS28, immunohistochemistry) PMID:23090063; 1 more
- Pdcd4 (programmed cell death 4): (TS23, RNA in situ) PMID:21267068
- Pde1a: (TS22, RNA in situ) PMID:14681479
- Pde1b: (TS22, RNA in situ) PMID:17953485; (TS22, RNA in situ) PMID:14681479
- Pde1c: (TS22, RNA in situ) PMID:17953485; (TS22, RNA in situ) PMID:14681479
- Pde3b: (TS22, RNA in situ) PMID:14681479
- Pde4a: (TS22, RNA in situ) PMID:14681479
- Pde4b (phosphodiesterase 4B, cAMP specific): (TS22, RNA in situ) PMID:14681479
- Pde4dip: (TS22, RNA in situ) PMID:14681479
- Pde5a: (TS22, RNA in situ) PMID:14681479
- Pde6d: (TS22, RNA in situ) PMID:14681479
- Pde7a: (TS22, RNA in situ) PMID:14681479
- Pde7b: (TS22, RNA in situ) PMID:14681479
- Pde8b: (TS22, RNA in situ) PMID:14681479
- Pde9a: (TS23, RNA in situ) PMID:21267068; (TS22, RNA in situ) PMID:14681479
- Pdgfa: (TS23, RNA in situ) PMID:21267068; (TS22, RNA in situ) PMID:1451656
- Pdgfc: (TS24, immunohistochemistry) PMID:11744381; (TS23, RNA in situ) PMID:21267068; 1 more
- Pdha1: (TS22, RNA in situ) PMID:14681479
- Pdhb: (TS22, RNA in situ) PMID:14681479
- Pdhx: (TS22, RNA in situ) PMID:14681479
- Pdk1: (TS22, RNA in situ) PMID:14681479
- Pdk3: (TS22, RNA in situ) PMID:14681479
- Pdlim1: (TS23, RNA in situ) PMID:21267068
- Pds5a (PDS5 cohesin associated factor A): (TS22, RNA in situ) PMID:14681479; (TS23, RNA in situ) PMID:21267068
- Pdxk: (TS23, RNA in situ) PMID:21267068
- Peg10: (TS27, RNA in situ) PMID:16033648
- Peli1: (TS23, RNA in situ) PMID:21267068
- Penk: (TS23, RNA in situ) PMID:29122676
- Per2: (TS23, RNA in situ) PMID:21267068; (TS22, RNA in situ) PMID:14681479
- Perp: (TS23, RNA in situ) PMID:21267068
- Pex14: (TS22, RNA in situ) PMID:14681479
- Pfkfb2: (TS22, RNA in situ) PMID:14681479
- Pfkfb3: (TS22, RNA in situ) PMID:14681479
- Pfkl: (TS23, RNA in situ) PMID:21267068; (TS22, RNA in situ) PMID:12466854; 2 more
- Pfkm: (TS22, RNA in situ) PMID:17626619
- Pfkp (phosphofructokinase, platelet): (TS22, RNA in situ) PMID:17626619
- Pgam1: (TS22, RNA in situ) PMID:14681479; (TS22, RNA in situ) PMID:17626619
- Pgam2: (TS22, RNA in situ) PMID:17626619; (TS22, RNA in situ) PMID:14681479
- Pgap2: (TS23, RNA in situ) PMID:21267068
- Pgap6: (TS23, RNA in situ) PMID:21267068
- Pgk1: (TS22, RNA in situ) PMID:14681479; (TS22, RNA in situ) PMID:17626619
- Pgm2l1: (TS23, RNA in situ) PMID:21267068
- Pgrmc1: (TS22, RNA in situ) PMID:14681479
- Phb2: (TS22, RNA in situ) PMID:14681479
- Phc1: (TS22, RNA in situ) PMID:14681479
- Phf6: (TS26, immunohistochemistry) PMID:17698420; (TS24, immunohistochemistry) PMID:17698420; 2 more
- Phf8: (TS24, RNA in situ) PMID:16199551
- Phgdh: (TS22, RNA in situ) PMID:14681479
- Phlda1: (TS23, RNA in situ) PMID:21267068
- Phtf1: (TS28, RNA in situ) PMID:27243442
- Phyh: (TS22, RNA in situ) PMID:14681479
- Phyhip: (TS23, RNA in situ) PMID:21267068
- Phyhipl: (TS23, RNA in situ) PMID:21267068
- Pias4: (TS24, RNA in situ) PMID:10854042
- Pigf: (TS22, RNA in situ) PMID:14681479
- Pigq: (TS22, RNA in situ) PMID:14681479
- Pih1d2: (TS23, RNA in situ) PMID:21267068
- Pik3cd: (TS23, RNA in situ) PMID:21267068
- Pik3r3: (TS22, RNA in situ) PMID:14681479
- Pim1: (TS25, RNA in situ) PMID:10713710
- Pim2: (TS25, RNA in situ) PMID:10713710
- Pim3 (Pim3, proto-oncogene, serine/threonine kinase): (TS25, RNA in situ) PMID:10713710
- Pink1: (TS23, RNA in situ) PMID:21267068
- Pinx1: (TS27, RNA in situ) PMID:16033648; (TS21, RNA in situ) PMID:16033648
- Pip4k2a: (TS23, RNA in situ) PMID:21267068; (TS22, RNA in situ) PMID:14681479
- Pip4k2b: (TS22, RNA in situ) PMID:14681479; (TS23, RNA in situ) PMID:21267068
- Pip5k1a: (TS22, RNA in situ) PMID:14681479
- Pip5k1c: (TS23, RNA in situ) PMID:21267068; (TS22, RNA in situ) PMID:14681479
- Pirt (phosphoinositide-interacting regulator of transient receptor potential channels): (TS23, RNA in situ) PMID:21267068
- Pisd: (TS22, RNA in situ) PMID:14681479
- Pisd-ps3: (TS23, RNA in situ) PMID:21267068
- Pithd1: (TS23, RNA in situ) PMID:21267068
- Pitx1: (TS24, RNA in situ) PMID:27243442; (TS23, RNA in situ) PMID:21267068; 9 more
- Piwil2: (TS21, RNA in situ) PMID:16033648; (TS27, RNA in situ) PMID:16033648
- Pkia: (TS22, RNA in situ) PMID:14681479; (TS23, RNA in situ) PMID:21267068
- Pklr: (TS22, RNA in situ) PMID:17626619; (TS22, RNA in situ) PMID:14681479
- Pkm: (TS22, RNA in situ) PMID:14681479; (TS22, RNA in situ) PMID:17626619
- Pknox1: (TS28, RNA in situ) PMID:27243442; (TS22, RNA in situ) PMID:12466854
- Pknox2: (TS23, RNA in situ) PMID:21267068; (TS28, RNA in situ) PMID:27243442
- Pla2g10: (TS22, RNA in situ) PMID:14681479
- Pla2g12a: (TS22, RNA in situ) PMID:14681479
- Pla2g2f: (TS22, RNA in situ) PMID:14681479
- Pla2g4a: (TS22, RNA in situ) PMID:14681479
- Pla2g4b: (TS28, RNA in situ) PMID:15226823
- Pla2g4e: (TS22, RNA in situ) PMID:14681479
- Pla2g7: (TS23, RNA in situ) PMID:21267068

Structure: olfactory epithelium
Identifier: EMAPA:17606
Parent terms: part of nasal pit epithelium; part of nasal cavity epithelium
